Organism: Homo sapiens
Source: Harmonizome dataset DisGeNET Gene-Disease Associations
Set type: disease
Association: gene-disease associations curated from genetic association studies
Measurement: genetic association by data aggregation from genome-wide association and other genetic association studies

Genes (9):
- ALB (albumin)
- BRAF (B-Raf proto-oncogene, serine/threonine kinase)
- SCGB2A1 (secretoglobin family 2A member 1)
- KRT19 (keratin 19)
- NCAM1 (neural cell adhesion molecule 1)
- MME (membrane metalloendopeptidase)
- PPARG (peroxisome proliferator activated receptor gamma)
- GSTA3 (glutathione S-transferase alpha 3)
- CDKN2A (cyclin dependent kinase inhibitor 2A)

Gene list: Bile Duct Adenoma
An adenoma and biliary tract cancer that results_in a small firm white nodule with multiple bile ducts that are located_in a fibrous stroma. (Human Disease Ontology, DOID_5381)
Link: https://www.disgenet.org/browser/0/1/0/C0008309
